# intracellular manganese ion homeostasis (GO:0030026)

Organism: Homo sapiens
Source: miEAA, GO Annotations indirect mature

microRNAs (43):
- hsa-miR-1260b
- hsa-miR-129-5p
- hsa-miR-1303
- hsa-miR-1827
- hsa-miR-1910-3p
- hsa-miR-192-5p
- hsa-miR-215-5p
- hsa-miR-26b-5p
- hsa-miR-29a-3p
- hsa-miR-29b-3p
- hsa-miR-29c-3p
- hsa-miR-30c-1-3p
- hsa-miR-3189-3p
- hsa-miR-331-3p
- hsa-miR-335-3p
- hsa-miR-3612
- hsa-miR-3680-3p
- hsa-miR-3945
- hsa-miR-4253
- hsa-miR-4327
- hsa-miR-4424
- hsa-miR-450b-5p
- hsa-miR-4537
- hsa-miR-4539
- hsa-miR-455-3p
- hsa-miR-4695-5p
- hsa-miR-4724-5p
- hsa-miR-488-3p
- hsa-miR-507
- hsa-miR-526b-5p
- hsa-miR-557
- hsa-miR-5584-3p
- hsa-miR-5682
- hsa-miR-635
- hsa-miR-6499-3p
- hsa-miR-650
- hsa-miR-6511a-5p
- hsa-miR-6516-5p
- hsa-miR-665
- hsa-miR-6774-5p
- hsa-miR-6840-3p
- hsa-miR-6862-5p
- hsa-miR-6871-3p
